Organism: Rattus norvegicus
Source: Alliance of Genome Resources disease annotations
Evidence codes: IEA electronic annotation

Associated genes (1):
- Clcn1 (chloride voltage-gated channel 1): implicated via orthology, IEA based on CLCN1 (Hsa)

Disease: Becker disease
A myotonia congenita that is characterized by muscle stiffness and an inability of the muscle to relax after voluntary contraction and that has material basis in homozygous or compound heterozygous mutation in the gene encoding skeletal muscle chloride channel-1 (CLCN1) on chromosome 7q34.
Identifier: DOID:0081335
Synonyms: CONGENITAL MYOTONIA, AUTOSOMAL RECESSIVE FORM; Myotonia Congenita, Autosomal Recessive
Parent terms: is a autosomal recessive disease; is a myotonia congenita
